Organism: Homo sapiens
Source: Enrichr library Rare Diseases GeneRIF ARCHS4 Predictions
Set type: genes associated with a disease
Resource: https://www.ncbi.nlm.nih.gov/gene/about-generif

Genes (200):
ABCC1, ABL1, ACIN1, ACTN1, ACTN4, ADAM15, ADAM9, AGRN, AKT1, AKT1S1, ANKRD52, AP3D1, APH1A, APP, ARHGAP35, ARHGEF11, BAG6, BCAR1, BCL9L, BLTP2, CALR, CANT1, CAPN1, CAPN2, CAPNS1,
CARM1, CD151, CDC42BPB, CENPB, CEP170B, CHMP4B, CHPF, CHPF2, CIC, CKAP4, CLIC4, CLUH, CNOT12, COL18A1, CTNNA1, CTNND1, CYFIP1, DAG1, DAPK3, DLST, DNM2, DVL3, ECE1, EIF3B, EIF4G1,
EPHB4, ERF, EXT1, FAM120A, FBXL19, FKBP10, FLII, FLNA, FLNB, GALNT2, GANAB, GATAD2A, GBF1, GCN1, GIPC1, GNB2, GPC1, GPR107, GTF3C1, HDGF, HDLBP, HNRNPL, HNRNPUL1, HUWE1, INF2,
INPPL1, INTS1, ISY1-RAB43, ITGB1, ITGB5, ITPR3, KDM5C, KHSRP, KIF1C, KIRREL1, LAMB1, LAMB2, LAMC1, LAMP1, LASP1, LMNA, LMNB2, LRP1, LRP10, LRP5, LRRC59, MAPKAPK2, MGAT4B, MICALL1, MINK1,
MLEC, MMP14, MOGS, MPRIP, MRC2, MYH9, MYO1C, MYOF, NACC1, NCOR2, NDST1, NECTIN2, NELFB, NFE2L1, NHSL3, NIBAN2, NOMO1, NOP9, NOTCH2, NUCB1, OSMR, P4HB, PCNX3, PHRF1, PIEZO1,
PIP5K1A, PKM, PKP3, PLCB3, PLXNA1, PLXNB2, POFUT2, PRKCSH, PRRC2A, PTBP1, PTK7, PTPA, PTPN23, PTPRF, PTPRK, PXDN, PXN, RAB35, RAD23B, RAI1, RARG, RHBDF1, RRBP1, SACK1H, SBNO2,
SCAF1, SCRIB, SDC1, SDF4, SEC16A, SEC61A1, SELENON, SENP3, SEPTIN9, SERINC2, SERPINH1, SH3PXD2A, SH3PXD2B, SHC1, SKI, SLC12A4, SLC39A7, SLC4A2, SLC7A1, SLC9A1, SMG5, SMTN, SNX33, STRN4, SUPT6H,
SURF4, SZRD1, TAOK2, TBC1D9B, TIMP2, TM9SF3, TMEM184B, TMEM63B, TNRC18, TPM4, TRAF7, TRIM28, TRIO, TTYH3, U2AF2, UBA1, UBE2Z, UBE3C, UPF1, VAV2, WDR1, YAP1, YKT6, ZC3H7B, ZDHHC5

Gene set: Oculootofacial dysplasia
